Pathway: Tranexamic Acid Action Pathway
Species: Homo sapiens
Database: PathWhiz, Enrichment Map gene sets
Identifier: PW000309

Genes (20):
- COL1A1 (collagen type I alpha 1 chain)
- F10 (coagulation factor X)
- F11 (coagulation factor XI)
- F12 (coagulation factor XII)
- F13A1 (coagulation factor XIII A chain)
- F13B (coagulation factor XIII B chain)
- F2 (coagulation factor II, thrombin)
- F3 (coagulation factor III, tissue factor)
- F5 (coagulation factor V)
- F7 (coagulation factor VII)
- F8 (coagulation factor VIII)
- F9 (coagulation factor IX)
- FGA (fibrinogen alpha chain)
- FGB (fibrinogen beta chain)
- FGG (fibrinogen gamma chain)
- GGCX (gamma-glutamyl carboxylase)
- KLKB1 (kallikrein B1)
- PLAT (plasminogen activator, tissue type)
- PLG (plasminogen)
- VKORC1 (vitamin K epoxide reductase complex subunit 1)
